Hyperpolarization cyclic nucleotide-gated channel (HCN)
Therapeutic Target Database, successful target

Class: Voltage-gated ion channel
Function: Hyperpolarization-activated ion channel exhibiting weak selectivity for potassium over sodium ions. Contributes to the native pacemaker currents in heart (If) and in neurons (Ih). May mediate responses to sour stimuli.

Drugs by highest clinical status
Approved: Ivabradine (inhibitor)
Phase 2: SKL-NP (modulator); ZD-7288 (modulator)
Phase 1: Cilobradine (modulator)
